MP_ABNORMAL_PULMONARY_ALVEOLAR_DUCT_MORPHOLOGY
Mus musculus, MSigDB 2026.2.Mm, Mammalian Phenotype Ontology

any structural anomaly of the respiratory conducting tubes distal to the respiratory bronchiole that lead to the alveolar sacs and the alveoli

Exact source: MP:0002271

Members (15):
- Cyp1a2 (cytochrome P450, family 1, subfamily a, polypeptide 2)
- Hhip (Hedgehog-interacting protein)
- Mmp14 (matrix metallopeptidase 14 (membrane-inserted))
- Tlr4 (toll-like receptor 4)
- Bmpr2 (bone morphogenetic protein receptor type 2)
- Atp7a (ATPase, copper transporting, alpha polypeptide)
- Prdx6 (peroxiredoxin 6)
- Kl (klotho)
- Dspp (dentin sialophosphoprotein)
- Fut8 (fucosyltransferase 8)
- Rab38 (RAB38, member RAS oncogene family)
- Cux1 (cut-like homeobox 1)
- Fbn1 (fibrillin 1)
- Adamts10 (ADAM metallopeptidase with thrombospondin type 1 motif 10)
- Rarb (retinoic acid receptor, beta)
